# PD226685

Organism: Homo sapiens
Source: Probes & Drugs

Targets (6):
- LMNA (lamin A/C): biochemical pActivity 5.25
- MAPT (microtubule associated protein tau): biochemical pActivity 4.75
- NPC1 (NPC intracellular cholesterol transporter 1): biochemical pActivity 5.45
- RAB9A (RAB9A, member RAS oncogene family): biochemical pActivity 5.4
- THRB (thyroid hormone receptor beta): biochemical pActivity 4.8
- TP53 (tumor protein p53): biochemical pActivity 5.3
